# ZNF318 (zinc finger protein 318)

Organism: Homo sapiens
Source: ChEA3 tissue library, retina
Content: genes co-expressed with the factor in samples of this tissue

Co-expressed genes (300):
FBXO11, MSL2, TET3, EMSY, PUM2, NSD3, RCOR3, ZC3H11A, UBXN7, USP49, HNRNPU, PNISR, DMTF1, PRP4K, POGZ, CXXC4, NFYA, SF3B1, NR2C2, ZKSCAN8, MLLT10, EPC2, CNOT6, SUPT7L, YTHDC1,
PDS5B, SENP7, TIA1, C2orf68, RBBP4, RSRC2, PAPOLG, NAA16, ZSCAN9, PBRM1, TNKS, RBM6, FAM184A, C9orf72, KMT5B, RBM33, ZSCAN12, TSC1, C2CD5, HNRNPH1, MED13L, PGBD1, ZFP62, SLC25A27, WDR19,
EPC1, ARHGEF7, TTC14, NCAM1, FNBP4, CNTRL, NKTR, BACH2, SNRPGP10, SRSF10, TRMT13, SETD5, KIDINS220, CCDC88A, CRACD, GSK3B, DNMT3A, NSUN6, SECISBP2, EZH2, PCGF3, DCP1A, CLK1, CCDC14, SFPQ,
SNAPC3, ZNF84, SUDS3, CCNT2, MAGI1, UHRF2, EML4, SUPT20H, GTF2I, TRIM24, KLF12, ZNF300, UBR5, INTS8, LATS1, ZNF184, TUT4, BEND7, OGA, ANKRD10, SREK1, MTERF2, PAN3, RBPJ, NBPF12,
AHSA2P, KMT2E, U2SURP, HNRNPDL, HECTD2, MPPED2, SNRNP200, CELF1, DACH1, UBN2, KIAA0408, PURG, CREB1, BCLAF1, TSTD2, MAP3K7, AGAP4, MTERF4, CCDC174, BTAF1, SRRM4, ZNF608, DHX9, USP42, CREBZF,
PDE7A, RP3-403A15.5, RBM5, CCT6A3P, GLCCI1, CCDC82, PPP1R21, ZSCAN23, MOB3B, GOLGA6L9, NREP, RAD21, MAPK8, KAT6B, NR2C1, ZSWIM5, PTPRZ1, RNF38, ARGLU1, GTF2IP1, BICD1, ZNF117, UBXN2B, ZKSCAN1, SRSF12,
ANAPC4, DCAF8, NIPBL, GPM6A, RNPC3, CCNG2, TRIM52, MATR3, SESTD1, DHX36, SLC4A8, ZBTB18, CCP110, MASP2, CGGBP1, RSF1, SH3YL1, VASH2, MTF2, KLHL23, SORCS1, AKT3, TRIM33, TPR, LHX4,
RBM8A, WDR48, KIAA1958, MARCHF6, AIF1L, PHC1, RNF144A, ZNF251, RBM48, ATF7IP, EPM2AIP1, FUBP1, MED23, AGO4, ZSCAN26, SPAST, TMTC2, KDM3A, WDCP, PPIEL, OTUD3, SULT1C4, NHLRC3, NUDT3, SOX4,
ARHGAP21, THSD7A, NES, SRSF11, PTPRD, FBXO42, PCDHB15, ADGRL2, MEX3A, SEMA6A, TRIM71, LRRTM2, FAM117B, CLK4, DPY19L2, CCDC93, SOX2, CEP170, TOP2B, CDK19, RBM25, LCOR, MRPS31P5, NWD2, NRCAM,
ZNF704, PTPRO, KPNA1, FAM13B, MARCHF8, ZNF638, IPO9, HNRNPK, BHLHE22, KCTD6, H3-3A, UBE2Q2P2, PRKAB2, PHF10, DNAJC8P1, ZFP37, SLC25A36, PRPF39, RALGPS2, SEMA6C, FNBP1L, PTMA, PHF20L1, SCYL3, STAG3,
MON2, RP11-33B1.1, PPWD1, PGAP1, DDX17, DCTN4, FAM76B, ZNF140, ZDHHC17, EIF4G2, DCAF16, ZKSCAN7, ZBTB10, WDR27, PLEKHA8, FUT9, ZNF22, RFX3, HP1BP3, PBX1, CNOT2, ZBTB39, MYB, ZKSCAN2, NEUROD4,
SRSF5, ZBTB26, GRIP1, ASCL1, TRA2A, ZNF662, REV1, PAXBP1, ZNF454, ZNF354C, ZSCAN29, STRN, SMARCAD1, ARMC8, KMT2A, RP4-635E18.9, LUC7L3, PARP6, NOL4, ARK2C, CSRNP3, CAMSAP2, SRGAP3, TTC21B, ZC3H13
